# telomeric 3' overhang formation

Organism: Mus musculus
Source: Gene Ontology annotations
Aspect: biological process
Evidence codes: IEA electronic annotation; IMP mutant phenotype; ISO sequence orthology

The formation of the single stranded telomeric 3' overhang, a conserved feature that ranges in length from 12 nt in budding yeast to approximately 500 nt in humans.

Genes annotated directly (4):
- Dclre1b (DNA cross-link repair 1B): involved in, IMP PMID:20551906; IMP PMID:20619712
- Mre11a (MRE11A homolog A, double strand break repair nuclease): involved in, IEA; ISO
- Nbn (nibrin): involved in, IEA; ISO
- Rad50 (RAD50 double strand break repair protein): involved in, ISO

Identifier: GO:0031860
Synonyms: telomere 3'-end processing
Parent terms: is a DNA strand elongation; part of telomere capping
